Organism: Mus musculus
Source: Enrichr library MGI Mammalian Phenotype Level 4 2024
Set type: genes associated with a phenotype
Resource: http://www.informatics.jax.org/

Genes (21):
- Asph (aspartate-beta-hydroxylase)
- Calm1 (calmodulin 1)
- Camk2n1 (calcium/calmodulin-dependent protein kinase II inhibitor 1)
- Casq2 (calsequestrin 2)
- Des (desmin)
- Fkbp1b (FK506 binding protein 1b)
- Gja1 (gap junction protein, alpha 1)
- Hrc (histidine rich calcium binding protein)
- Kcne3 (potassium voltage-gated channel, Isk-related subfamily, gene 3)
- Kcne5 (potassium voltage-gated channel subfamily E regulatory subunit 5)
- Nos1ap (nitric oxide synthase 1 (neuronal) adaptor protein)
- Obscn (obscurin, cytoskeletal calmodulin and titin-interacting RhoGEF)
- Ppp1r13l (protein phosphatase 1, regulatory subunit 13 like)
- Rangrf (RAN guanine nucleotide release factor)
- Rapgef4 (Rap guanine nucleotide exchange factor (GEF) 4)
- Rbm20 (RNA binding motif protein 20)
- Ryr2 (ryanodine receptor 2, cardiac)
- Scn5a (sodium channel, voltage-gated, type V, alpha)
- Sp4 (trans-acting transcription factor 4)
- Tbx5 (T-box 5)
- Tnnt2 (troponin T2, cardiac)

Gene list: Ventricular Tachycardia MP:0008950
